polyprenol reductase activity
Xenopus tropicalis, Gene Ontology annotations

Catalysis of the reaction: NADP + a ditrans,polycis-dolichol = NADPH + H+ + a di-trans, poly-cis-polyprenol.

Identifier: GO:0102389
Parent terms: is a oxidoreductase activity, acting on the CH-CH group of donors, NAD or NADP as acceptor
Aspect: molecular function
Evidence codes: IEA electronic annotation

Genes annotated directly (1):
- srd5a3 (steroid 5 alpha-reductase 3): enables, IEA
